cerebellar granular layer structural organization
Rattus norvegicus, Gene Ontology annotations

The process that contributes to the act of creating the structural organization of the cerebellar granule layer. This process pertains to the physical shaping of a rudimentary structure. The granular layer is the innermost layer of the cerebellar cortex. This layer contains densely packed small neurons, mostly granule cells. Some Golgi cells are found at the outer border. Granule neurons send parallel fibers to the upper molecular layer, where they synapse with Purkinje cell dendrites. Mossy fibers from the pontine nuclei in the white matter synapse with granule cell axons, Golgi cell axons and unipolar brush interneuron axons at cerebellar glomeruli in the granule cell layer.

Identifier: GO:0021685
Synonyms: cerebellar granular layer structural organisation
Parent terms: is a anatomical structure arrangement; part of cerebellar granular layer morphogenesis; part of cerebellar cortex structural organization
Aspect: biological process
Evidence codes: IEA electronic annotation; ISO sequence orthology

Genes annotated directly (1):
- Kif14 (kinesin family member 14): involved in, IEA; ISO
